MSL3B (Homo sapiens): relations recorded in curated interaction databases

MSL3B interacts with ESR1 (IntAct/BioGRID) [PMID 31527615]; ESR2 (BioGRID) [PMID 29509190]; KAT8 (IntAct/BioGRID) [PMID 16227571, 20479123]; MSL1 (IntAct/BioGRID) [PMID 26186194, 28514442, 33961781].